reproductive system (part 1 of 2)
Caenorhabditis elegans, Alliance of Genome Resources curated wild-type expression

Identifier: WBbt:0005747
Parent terms: is a Organ system
Child terms with annotated genes: gonad (1378); germ line (522); muscle of the reproductive system (280); sex organ (1615)
Further genes annotated only to more specific terms: 1918

Genes expressed here (608):
- aak-2: (newly molted young adult hermaphrodite Ce, in situ reporter) PMID:30277819
- aat-1: (Nematoda Life Stage, in situ reporter) PMID:15338614; (adult Ce, in situ reporter) PMID:32675325
- abce-1: (Nematoda Life Stage, in situ reporter) PMID:15338614
- abch-1: (Nematoda Life Stage, in situ reporter) PMID:15338614
- abts-1: (Nematoda Life Stage, in situ reporter) PMID:15338614
- acl-14: (Nematoda Life Stage, in situ reporter) PMID:15338614
- acl-4 (Phospholipid/glycerol acyltransferase domain-containing protein): (Nematoda Life Stage, in situ reporter) PMID:15338614
- acl-8: (Nematoda Life Stage, in situ reporter) PMID:15338614
- acs-20: (Nematoda Life Stage, in situ reporter) PMID:15338614
- adah-1: (Nematoda Life Stage, in situ reporter) PMID:15338614
- adk-1: (Nematoda Life Stage, in situ reporter) PMID:15338614
- adss-1: (Nematoda Life Stage, in situ reporter) PMID:15338614
- aldo-1: (Nematoda Life Stage, in situ reporter) PMID:15338614
- alg-1: (Nematoda Life Stage, in situ reporter) PMID:15338614
- aly-2: (L3 larva Ce, in situ reporter) PMID:22901814
- ampd-1: (Nematoda Life Stage, in situ reporter) PMID:15338614
- amph-1: (Nematoda Life Stage, in situ reporter) PMID:15338614
- anmt-1: (Nematoda Life Stage, in situ reporter) PMID:15338614
- arf-1 (ADP-ribosylation factor 1-like 2): (Nematoda Life Stage, in situ reporter) PMID:15338614
- arl-8: (Nematoda Life Stage, in situ reporter) PMID:15338614
- arr-1: (Nematoda Life Stage, in situ reporter) PMID:15338614
- asm-1: (Nematoda Life Stage, in situ reporter) PMID:15338614
- asna-1: (Nematoda Life Stage, in situ reporter) PMID:15338614
- atg-2: (Nematoda Life Stage, in situ reporter) PMID:15338614
- atg-3: (Nematoda Life Stage, in situ reporter) PMID:15338614
- atgl-1: (Nematoda Life Stage, in situ reporter) PMID:15338614
- atn-1: (Nematoda Life Stage, in situ reporter) PMID:15338614
- atp-2: (Nematoda Life Stage, in situ reporter) PMID:15338614
- atp-3: (Nematoda Life Stage, in situ reporter) PMID:15338614
- atx-3: (Nematoda Life Stage, in situ reporter) PMID:15338614
- B0272.3: (Nematoda Life Stage, in situ reporter) PMID:15338614
- bcat-1: (Nematoda Life Stage, in situ reporter) PMID:15338614
- best-13: (Nematoda Life Stage, in situ reporter) PMID:15338614
- best-3: (Nematoda Life Stage, in situ reporter) PMID:15338614
- bet-1: (Nematoda Life Stage, in situ reporter) PMID:15338614
- bli-4: (Nematoda Life Stage, in situ reporter) PMID:15338614
- bltp-3B: (Nematoda Life Stage, in situ reporter) PMID:15338614
- bris-1: (Nematoda Life Stage, in situ reporter) PMID:15338614
- btbd-10 (BTB domain-containing protein): (Nematoda Life Stage, in situ reporter) PMID:15338614
- C02F12.5: (Nematoda Life Stage, in situ reporter) PMID:15338614
- C03A3.2: (Nematoda Life Stage, in situ reporter) PMID:15338614
- C05C10.3: (Nematoda Life Stage, in situ reporter) PMID:15338614
- C05D11.5: (Nematoda Life Stage, in situ reporter) PMID:15338614
- C08B6.8: (Nematoda Life Stage, in situ reporter) PMID:15338614
- C09E9.1: (Nematoda Life Stage, in situ reporter) PMID:15338614
- C10G8.8 (HABP4_PAI-RBP1 domain-containing protein;NUFIP1 domain-containing protein): (Nematoda Life Stage, in situ reporter) PMID:15338614
- C11D2.4: (Nematoda Life Stage, in situ reporter) PMID:15338614
- C13F10.7: (Nematoda Life Stage, in situ reporter) PMID:15338614
- C16C10.1: (Nematoda Life Stage, in situ reporter) PMID:15338614
- C16C10.4: (Nematoda Life Stage, in situ reporter) PMID:15338614
- C17H11.6: (Nematoda Life Stage, in situ reporter) PMID:15338614
- C17H12.11 (UPF0506 domain-containing protein): (Nematoda Life Stage, in situ reporter) PMID:15338614
- C18F10.7: (Nematoda Life Stage, in situ reporter) PMID:15338614
- C23H4.6: (Nematoda Life Stage, in situ reporter) PMID:15338614
- C29G2.2: (Nematoda Life Stage, in situ reporter) PMID:15338614
- C29H12.2: (Nematoda Life Stage, in situ reporter) PMID:15338614
- C30F12.2: (Nematoda Life Stage, in situ reporter) PMID:15338614
- C32F10.8: (Nematoda Life Stage, in situ reporter) PMID:15338614
- C38H2.2: (Nematoda Life Stage, in situ reporter) PMID:15338614
- C39F7.1: (Nematoda Life Stage, in situ reporter) PMID:15338614
- C50D2.2 (Cationic amino acid transporter C-terminal domain-containing protein): (Nematoda Life Stage, in situ reporter) PMID:15338614
- C54D10.10: (Nematoda Life Stage, in situ reporter) PMID:15338614
- cal-4: (Nematoda Life Stage, in situ reporter) PMID:15338614
- calu-1 (EF-hand domain-containing protein;Reticulocalbin-3): (Nematoda Life Stage, in situ reporter) PMID:15338614
- cash-1: (Nematoda Life Stage, in situ reporter) PMID:15338614
- cav-2 (Caveolin-2): (Nematoda Life Stage, in situ reporter) PMID:15338614
- cbpl-1: (Nematoda Life Stage, in situ reporter) PMID:15338614
- cbs-1: (Nematoda Life Stage, in situ reporter) PMID:15338614
- ccb-1: (Nematoda Life Stage, in situ reporter) PMID:15338614
- ccch-1: (Nematoda Life Stage, in situ reporter) PMID:15338614
- ccdc-47: (Nematoda Life Stage, in situ reporter) PMID:15338614
- ccm-3: (Nematoda Life Stage, in situ reporter) PMID:15338614
- cdc-25.2 (M-phase inducer phosphatase;M-phase inducer phosphatase cdc-25.2): (Nematoda Life Stage, in situ reporter) PMID:15338614
- cdc-73: (Nematoda Life Stage, in situ reporter) PMID:15338614
- cdgs-1: (Nematoda Life Stage, in situ reporter) PMID:15338614
- cdh-4: (Nematoda Life Stage, in situ reporter) PMID:15338614
- cdr-2: (Nematoda Life Stage, in situ reporter) PMID:15338614
- ced-12: (Nematoda Life Stage, in situ reporter) PMID:15338614
- ceh-48: (Nematoda Life Stage, in situ reporter) PMID:15338614
- ceh-74: (Nematoda Life Stage, in situ reporter) PMID:15338614
- ceh-88: (Nematoda Life Stage, in situ reporter) PMID:15338614
- cerk-1 (Ceramide kinase 1): (Nematoda Life Stage, in situ reporter) PMID:15338614
- cest-31: (Nematoda Life Stage, in situ reporter) PMID:15338614
- cex-1: (Nematoda Life Stage, in situ reporter) PMID:15338614
- cfim-2: (Nematoda Life Stage, in situ reporter) PMID:15338614
- chin-1: (Nematoda Life Stage, in situ reporter) PMID:15338614
- chup-1: (Nematoda Life Stage, in situ reporter) PMID:15338614
- cids-1 (CID domain-containing protein 1): (Nematoda Life Stage, in situ reporter) PMID:15338614
- ckb-2: (Nematoda Life Stage, in situ reporter) PMID:15338614
- clh-5: (Nematoda Life Stage, in situ reporter) PMID:15338614
- clh-6: (Nematoda Life Stage, in situ reporter) PMID:15338614
- clp-9: (Nematoda Life Stage, in situ reporter) PMID:15338614
- cls-1: (Nematoda Life Stage, in situ reporter) PMID:15338614
- cnb-1: (Nematoda Life Stage, in situ reporter) PMID:15338614
- cnnm-3: (Nematoda Life Stage, in situ reporter) PMID:15338614
- col-89: (Nematoda Life Stage, in situ reporter) PMID:15338614
- copa-1: (Nematoda Life Stage, in situ reporter) PMID:15338614
- copb-1: (Nematoda Life Stage, in situ reporter) PMID:15338614
- copd-1: (Nematoda Life Stage, in situ reporter) PMID:15338614
- cox-17: (Nematoda Life Stage, in situ reporter) PMID:15338614
- cpna-2: (Nematoda Life Stage, in situ reporter) PMID:15338614
- cpt-1: (Nematoda Life Stage, in situ reporter) PMID:15338614
- cra-1: (Nematoda Life Stage, in situ reporter) PMID:15338614
- crim-1: (Nematoda Life Stage, in situ reporter) PMID:15338614
- csn-5: (Nematoda Life Stage, in situ reporter) PMID:15338614
- cth-2: (Nematoda Life Stage, in situ reporter) PMID:15338614
- cts-1: (Nematoda Life Stage, in situ reporter) PMID:15338614
- ctsa-1.1: (Nematoda Life Stage, in situ reporter) PMID:15338614
- cubn-1: (Nematoda Life Stage, in situ reporter) PMID:15338614
- cul-3: (Nematoda Life Stage, in situ reporter) PMID:15338614
- cul-5: (Nematoda Life Stage, in situ reporter) PMID:15338614
- cup-5: (Nematoda Life Stage, in situ reporter) PMID:15338614
- cwc-15: (Nematoda Life Stage, in situ reporter) PMID:15338614
- cyk-4: (Nematoda Life Stage, in situ reporter) PMID:15338614
- D1054.1 (PNPLA domain-containing protein): (Nematoda Life Stage, in situ reporter) PMID:15338614
- D2045.9: (Nematoda Life Stage, in situ reporter) PMID:15338614
- daf-41: (Nematoda Life Stage, in situ reporter) PMID:15338614
- dcap-1: (Nematoda Life Stage, in situ reporter) PMID:15338614
- dct-6 (Protein dct-6): (Nematoda Life Stage, in situ reporter) PMID:15338614
- ddo-3: (Nematoda Life Stage, in situ reporter) PMID:15338614
- ddr-2 (Discoidin domain-containing receptor tyrosine kinase B): (Nematoda Life Stage, in situ reporter) PMID:15338614
- ddx-17: (Nematoda Life Stage, in situ reporter) PMID:15338614
- dgk-1: (Nematoda Life Stage, in situ reporter) PMID:15338614
- dgk-4: (Nematoda Life Stage, in situ reporter) PMID:15338614
- dhhc-4: (Nematoda Life Stage, in situ reporter) PMID:15338614
- did-2: (Nematoda Life Stage, in situ reporter) PMID:15338614
- dis-3: (Nematoda Life Stage, in situ reporter) PMID:15338614
- djr-1.2: (Nematoda Life Stage, in situ reporter) PMID:15338614
- dlat-1: (Nematoda Life Stage, in situ reporter) PMID:15338614
- dmd-6: (Nematoda Life Stage, in situ reporter) PMID:23586691
- dnj-11 (DnaJ homolog subfamily C member 2): (Nematoda Life Stage, in situ reporter) PMID:15338614
- dnj-12: (Nematoda Life Stage, in situ reporter) PMID:15338614
- dnj-27: (Nematoda Life Stage, in situ reporter) PMID:15338614
- dnj-7: (Nematoda Life Stage, in situ reporter) PMID:15338614
- dog-1: (Nematoda Life Stage, in situ reporter) PMID:15338614
- dpf-2: (Nematoda Life Stage, in situ reporter) PMID:15338614
- dre-1: (Nematoda Life Stage, in situ reporter) PMID:15338614
- dsh-1: (Nematoda Life Stage, in situ reporter) PMID:15338614
- dys-1: (Nematoda Life Stage, in situ reporter) PMID:15338614
- E02D9.1: (Nematoda Life Stage, in situ reporter) PMID:15338614
- egli-1: (Nematoda Life Stage, in situ reporter) PMID:15338614
- eif-1.A: (Nematoda Life Stage, in situ reporter) PMID:15338614
- eif-2Bepsilon: (Nematoda Life Stage, in situ reporter) PMID:15338614
- eif-2gamma: (Nematoda Life Stage, in situ reporter) PMID:15338614
- eif-3.B (Eukaryotic translation initiation factor 3 subunit B): (Nematoda Life Stage, in situ reporter) PMID:15338614
- eif-3.E (Eukaryotic translation initiation factor 3 subunit E): (Nematoda Life Stage, in situ reporter) PMID:15338614
- eif-6: (Nematoda Life Stage, in situ reporter) PMID:15338614
- elo-3: (Nematoda Life Stage, in situ reporter) PMID:15338614
- emb-9: (Nematoda Life Stage, in situ reporter) PMID:15338614
- enol-1: (Nematoda Life Stage, in situ reporter) PMID:15338614
- eol-1: (Nematoda Life Stage, in situ reporter) PMID:25274815
- epc-1: (Nematoda Life Stage, in situ reporter) PMID:15338614
- ephx-1: (Nematoda Life Stage, in situ reporter) PMID:15338614
- epn-1: (Nematoda Life Stage, in situ reporter) PMID:15338614
- ept-1: (Nematoda Life Stage, in situ reporter) PMID:15338614
- erd-2.1: (Nematoda Life Stage, in situ reporter) PMID:15338614
- erfa-3: (Nematoda Life Stage, in situ reporter) PMID:15338614
- erm-1: (Nematoda Life Stage, in situ reporter) PMID:15338614
- erp-44.1: (Nematoda Life Stage, in situ reporter) PMID:15338614
- exc-6: (Nematoda Life Stage, in situ reporter) PMID:15338614
- F07A11.4: (Nematoda Life Stage, in situ reporter) PMID:15338614
- F08G12.1 (Rab-like protein 6): (Nematoda Life Stage, in situ reporter) PMID:15338614
- F10E7.5: (Nematoda Life Stage, in situ reporter) PMID:15338614
- F16A11.1: (Nematoda Life Stage, in situ reporter) PMID:15338614
- F19B6.1: (Nematoda Life Stage, in situ reporter) PMID:15338614
- F20D6.11: (Nematoda Life Stage, in situ reporter) PMID:15338614
- F23F1.5: (Nematoda Life Stage, in situ reporter) PMID:15338614
- F33H2.3: (Nematoda Life Stage, in situ reporter) PMID:15338614
- F35A5.8: (Nematoda Life Stage, in situ reporter) PMID:15338614
- F35D11.3: (Nematoda Life Stage, in situ reporter) PMID:15338614
- F36D4.5: (Nematoda Life Stage, in situ reporter) PMID:15338614
- F37H8.5: (Nematoda Life Stage, in situ reporter) PMID:15338614
- F38A1.8: (Nematoda Life Stage, in situ reporter) PMID:15338614
- F39H11.1: (Nematoda Life Stage, in situ reporter) PMID:15338614
- F47B7.2: (Nematoda Life Stage, in situ reporter) PMID:15338614
- F52D10.2: (Nematoda Life Stage, in situ reporter) PMID:15338614
- F53B1.2: (Nematoda Life Stage, in situ reporter) PMID:15338614
- F53E10.1 (MOSC domain-containing protein): (Nematoda Life Stage, in situ reporter) PMID:15338614
- F53E4.1: (Nematoda Life Stage, in situ reporter) PMID:15338614
- F56C11.3: (Nematoda Life Stage, in situ reporter) PMID:15338614
- far-6 (Fatty-acid and retinol-binding protein 1): (Nematoda Life Stage, in situ reporter) PMID:15338614
- fath-1: (Nematoda Life Stage, in situ reporter) PMID:15338614
- fbl-1: (Nematoda Life Stage, in situ reporter) PMID:15338614
- fbp-1: (Nematoda Life Stage, in situ reporter) PMID:15338614
- fhod-1: (Nematoda Life Stage, in situ reporter) PMID:15338614
- fkb-6: (Nematoda Life Stage, in situ reporter) PMID:15338614
- fkh-7: (Nematoda Life Stage, in situ reporter) PMID:23586691
- fmo-4: (Nematoda Life Stage, in situ reporter) PMID:15338614
- folt-1: (Nematoda Life Stage, in situ reporter) PMID:15338614
- frl-1 (GBD/FH3 domain-containing protein): (Nematoda Life Stage, in situ reporter) PMID:15338614
- frm-4: (Nematoda Life Stage, in situ reporter) PMID:15338614
- fubl-1: (Nematoda Life Stage, in situ reporter) PMID:15338614
- gale-1: (Nematoda Life Stage, in situ reporter) PMID:15338614
- gck-2 (Mitogen-activated protein kinase kinase kinase kinase): (Nematoda Life Stage, in situ reporter) PMID:15338614
- gcy-28: (Nematoda Life Stage, in situ reporter) PMID:15338614
- gex-5: (Nematoda Life Stage, in situ reporter) PMID:15338614
- gfat-1: (Nematoda Life Stage, in situ reporter) PMID:15338614
- gid-1: (Nematoda Life Stage, in situ reporter) PMID:15338614
- gid-8: (Nematoda Life Stage, in situ reporter) PMID:15338614
- git-1: (Nematoda Life Stage, in situ reporter) PMID:15338614
- glb-18: (Nematoda Life Stage, in situ reporter) PMID:15338614
- glna-2: (Nematoda Life Stage, in situ reporter) PMID:15338614
- glod-4: (Nematoda Life Stage, in situ reporter) PMID:15338614
- glrx-10: (Nematoda Life Stage, in situ reporter) PMID:15338614
- gly-3 (Polypeptide N-acetylgalactosaminyltransferase 3): (Nematoda Life Stage, in situ reporter) PMID:15338614
- gon-1 (A disintegrin and metalloproteinase with thrombospondin motifs gon-1;Peptidase M12B domain-containing protein): (Nematoda Life Stage, in situ reporter) PMID:15338614
- got-1.2: (Nematoda Life Stage, in situ reporter) PMID:15338614
- gpa-10: (Nematoda Life Stage, in situ reporter) PMID:15338614
- gpa-7: (Nematoda Life Stage, in situ reporter) PMID:15338614
- gpd-2: (Nematoda Life Stage, in situ reporter) PMID:15338614
- gpdh-2: (Nematoda Life Stage, in situ reporter) PMID:15338614
- grd-12: (Nematoda Life Stage, in situ reporter) PMID:15338614
- grl-14: (Nematoda Life Stage, in situ reporter) PMID:15338614
- grl-15: (Nematoda Life Stage, in situ reporter) PMID:15338614
- grl-25: (Nematoda Life Stage, in situ reporter) PMID:15338614
- grl-4 (Ground-like domain-containing protein): (Nematoda Life Stage, in situ reporter) PMID:15338614
- gsnl-1: (Nematoda Life Stage, in situ reporter) PMID:15338614
- gsp-1: (Nematoda Life Stage, in situ reporter) PMID:15338614
- gsp-2: (Nematoda Life Stage, in situ reporter) PMID:15338614
- gspd-1: (Nematoda Life Stage, in situ reporter) PMID:15338614
- gsr-1: (Nematoda Life Stage, in situ reporter) PMID:15338614
- gst-4: (Nematoda Life Stage, in situ reporter) PMID:15338614
- gyg-1: (Nematoda Life Stage, in situ reporter) PMID:15338614
- haf-7: (Nematoda Life Stage, in situ reporter) PMID:15338614
- ham-3 (SWI/SNF chromatin-remodeling accessory subunit 1): (Nematoda Life Stage, in situ reporter) PMID:15338614
- hel-1: (Nematoda Life Stage, in situ reporter) PMID:15338614
- hinf-1 (C2H2-type domain-containing protein): (Nematoda Life Stage, in situ reporter) PMID:15338614
- his-2: (Nematoda Life Stage, in situ reporter) PMID:15338614
- hlh-30: (Nematoda Life Stage, in situ reporter) PMID:15338614
- hmg-1.2: (Nematoda Life Stage, in situ reporter) PMID:15338614
- hmg-11: (Nematoda Life Stage, in situ reporter) PMID:15338614
- hmp-1 (Alpha-catenin-like protein hmp-1;Vinculin): (Nematoda Life Stage, in situ reporter) PMID:15338614
- hosl-1: (Nematoda Life Stage, in situ reporter) PMID:15338614
- hphd-1 (Hydroxyacid-oxoacid transhydrogenase, mitochondrial): (Nematoda Life Stage, in situ reporter) PMID:15338614
- hpo-11: (Nematoda Life Stage, in situ reporter) PMID:15338614
- hrg-13: (Nematoda Life Stage, in situ reporter) PMID:15338614
- hsb-1: (Nematoda Life Stage, in situ reporter) PMID:15338614
- hsp-4: (Nematoda Life Stage, in situ reporter) PMID:15338614
- hum-1 (Unconventional myosin-Ie): (Nematoda Life Stage, in situ reporter) PMID:15338614
- hum-5: (Nematoda Life Stage, in situ reporter) PMID:15338614
- idh-1: (Nematoda Life Stage, in situ reporter) PMID:15338614
- idha-1: (Nematoda Life Stage, in situ reporter) PMID:15338614
- idhb-1: (Nematoda Life Stage, in situ reporter) PMID:15338614
- ife-4: (Nematoda Life Stage, in situ reporter) PMID:15338614
- imph-1: (Nematoda Life Stage, in situ reporter) PMID:15338614
- ipla-1: (Nematoda Life Stage, in situ reporter) PMID:15338614
- ipla-6: (Nematoda Life Stage, in situ reporter) PMID:15338614
- isp-1: (Nematoda Life Stage, in situ reporter) PMID:15338614
- ivd-1: (Nematoda Life Stage, in situ reporter) PMID:15338614
- jhdm-1: (Nematoda Life Stage, in situ reporter) PMID:15338614
- K08E7.8: (Nematoda Life Stage, in situ reporter) PMID:15338614
- K09A9.6: (Nematoda Life Stage, in situ reporter) PMID:15338614
- K10B3.1: (Nematoda Life Stage, in situ reporter) PMID:15338614
- kars-1: (Nematoda Life Stage, in situ reporter) PMID:15338614
- kdin-1: (Nematoda Life Stage, in situ reporter) PMID:15338614
- kel-3: (Nematoda Life Stage, in situ reporter) PMID:15338614
- ketn-1: (Nematoda Life Stage, in situ reporter) PMID:15338614
- kin-19: (Nematoda Life Stage, in situ reporter) PMID:15338614
- kin-32: (Nematoda Life Stage, in situ reporter) PMID:15338614
- klp-20 (Kinesin-like protein klp-20): (Nematoda Life Stage, in situ reporter) PMID:15338614
- klu-1: (Nematoda Life Stage, in situ reporter) PMID:15338614
- krr-1: (Nematoda Life Stage, in situ reporter) PMID:15338614
- larp-1: (Nematoda Life Stage, in situ reporter) PMID:15338614
- lat-1: (Nematoda Life Stage, in situ reporter) PMID:15338614
- lbp-1: (Nematoda Life Stage, in situ reporter) PMID:15338614
- lbp-5 (Fatty acid-binding protein homolog 5): (Nematoda Life Stage, in situ reporter) PMID:15338614
- ldh-1: (Nematoda Life Stage, in situ reporter) PMID:15338614
- let-19 (Mediator of RNA polymerase II transcription subunit 13): (Nematoda Life Stage, in situ reporter) PMID:15338614
- let-2: (Nematoda Life Stage, in situ reporter) PMID:15338614
- let-418: (Nematoda Life Stage, in situ reporter) PMID:15338614
- let-502: (Nematoda Life Stage, in situ reporter) PMID:15338614
- let-653: (Nematoda Life Stage, in situ reporter) PMID:15338614
- let-754: (Nematoda Life Stage, in situ reporter) PMID:15338614
- let-92: (Nematoda Life Stage, in situ reporter) PMID:15338614
- lev-10: (Nematoda Life Stage, in situ reporter) PMID:35585325
- lgc-34: (Nematoda Life Stage, in situ reporter) PMID:15338614
- lhpp-1: (Nematoda Life Stage, in situ reporter) PMID:15338614
- lias-1: (Nematoda Life Stage, in situ reporter) PMID:15338614
- lin-1: (Nematoda Life Stage, in situ reporter) PMID:15338614
- lin-10: (Nematoda Life Stage, in situ reporter) PMID:15338614
- lin-13: (Nematoda Life Stage, in situ reporter) PMID:15338614
- lin-28 (Protein lin-28): (Nematoda Life Stage, in situ reporter) PMID:15338614
- lis-1: (Nematoda Life Stage, in situ reporter) PMID:15338614
- lmbr-1: (Nematoda Life Stage, in situ reporter) PMID:15338614
- lnkn-1: (Nematoda Life Stage, in situ reporter) PMID:15338614
- lonp-1: (Nematoda Life Stage, in situ reporter) PMID:15338614
- lpin-1: (Nematoda Life Stage, in situ reporter) PMID:15338614
- lrp-2: (Nematoda Life Stage, in situ reporter) PMID:15338614
- M04F3.4: (Nematoda Life Stage, in situ reporter) PMID:15338614
- M106.3: (Nematoda Life Stage, in situ reporter) PMID:15338614
- madd-2: (Nematoda Life Stage, in situ reporter) PMID:15338614
- maea-1: (Nematoda Life Stage, in situ reporter) PMID:15338614
- mai-2: (Nematoda Life Stage, in situ reporter) PMID:15338614
- mboa-1 (O-acyltransferase): (Nematoda Life Stage, in situ reporter) PMID:15338614
- mboa-6: (Nematoda Life Stage, in situ reporter) PMID:15338614
- mccc-1: (Nematoda Life Stage, in situ reporter) PMID:15338614
- mcm-2: (Nematoda Life Stage, in situ reporter) PMID:15338614
- mcp-1: (Nematoda Life Stage, in situ reporter) PMID:21507950
- mct-6: (Nematoda Life Stage, in situ reporter) PMID:15338614
- mdt-15: (Nematoda Life Stage, in situ reporter) PMID:15338614
- mecr-1: (Nematoda Life Stage, in situ reporter) PMID:15338614
